Organism: Homo sapiens
Source: Enrichr library PFOCR Pathways 2023
Set type: genes read from a pathway figure of a published paper
Resource: https://pfocr.wikipathways.org/

Genes (9):
FHIT, E2F1, BAD, DAO, CASP9, GAB2, RARB, ERBB2, RASSF1

Gene set: PMC4300719 F6
Study: PMC4300719
